ptp4a3
Homo sapiens, Harmonizome dataset GeneRIF Biological Term Annotations

protein tyrosine phosphatase type IVA, member 3. This gene encodes a member of the protein-tyrosine phosphatase family. Protein tyrosine phosphatases are cell signaling molecules that play regulatory roles in a variety of cellular processes. Studies of this class of protein tyrosine phosphatase in mice demonstrates that they are prenylated in vivo, suggesting their association with cell plasma membrane. The encoded protein may enhance cell proliferation, and overexpression of this gene has been implicated in tumor metastasis. Alternative splicing results in multiple transcript variants. [provided by RefSeq, Jul 2013] (NCBI Entrez Gene Database, 11156)

Set type: biological term
Association: gene-biological term associations from literature-supported statements describing functions of genes
Measurement: association by literature curation

Genes (4):
PTP4A1 PTP4A2 PTP4A3 VEGFA
